# TRIM56

Organism: Homo sapiens
Source: Harmonizome dataset Pathway Commons Protein-Protein Interactions
Set type: interacting protein
Association: protein-protein associations from low-throughput or high-throughput protein-protein interaction data
Measurement: association by data aggregation

tripartite motif containing 56.  (NCBI Entrez Gene Database, 81844)

Genes (216):
ALYREF, ASPH, BYSL, C19orf53, CAPRIN1, CCDC59, CDC5L, CELF1, CENPV, CIRBP, CMAS, CNBP, CPSF6, CPSF7, CSTF2, DDX1, DDX17, DDX18, DDX21, DDX3X, DDX5, DDX6, DHX9, DNAJC9, DUS3L,
EFTUD2, EIF2AK2, EIF2S1, EIF2S2, EIF2S3, ELAVL1, ELOB, ELOC, ERI1, ESRP2, EWSR1, FBL, FKBP5, FUBP1, FUBP3, FUS, G3BP1, G3BP2, GRB7, GRSF1, GRWD1, H1-0, H1-1, H1-10, H1-6,
H4C6, HDLBP, HEXIM1, HNRNPA0, HNRNPA1, HNRNPA3, HNRNPAB, HNRNPD, HNRNPF, HNRNPH1, HNRNPH2, HNRNPH3, HNRNPM, HNRNPR, HNRNPU, HSP90AA1, HSP90AB1, HSPA1B, HSPA8, HSPA9, IGF2BP1, IGF2BP2, IGF2BP3, ILF2, ILF3,
IMP3, KHSRP, LIN28B, LRPPRC, LRRC59, LSM14B, LSM2, LUC7L, LUC7L2, LUC7L3, MAP4, MARK2, METTL16, MOGS, MORF4L2, MPG, MPHOSPH10, MRM1, MRPL11, MRPL22, MRPS2, MRPS23, MRPS9, MYBBP1A, NEFH,
NONO, NOP9, NSUN2, NSUN4, NUCLEOLIN, NUDT21, NXF1, PABPN1, PEG10, PES1, PLRG1, POLDIP3, POLR1C, POLR2E, POLR3A, POLR3C, POLRMT, PRPF19, PRPF31, PTBP1, PTGES3, RAMAC, RBM10, RBM14, RBM39,
RBMX, RNF2, RNMT, RPL17, RPL19, RPL22, RPL23, RPL23A, RPL24, RPL26, RPL26L1, RPL27A, RPL3, RPL31, RPL32, RPL35, RPL38, RPL8, RPS10, RPS11, RPS13, RPS14, RPS15A, RPS18, RPS2,
RPS23, RPS24, RPS25, RPS26, RPS29, RPS3, RPS3A, RPS4X, RPS4Y1, RPS6, RPS7, RPS8, RPS9, RPUSD2, RTCA, RTCB, RTRAF, SART1, SF3B2, SFPQ, SGPL1, SLIRP, SNRNP200, SNRPD3, SPATS2L,
SRP14, SRP9, SRSF1, SRSF2, SRSF3, SRSF4, SRSF5, SRSF6, SRSF7, SSB, SSBP1, STAU1, STING1, STRBP, SYNCRIP, TARDBP, TFAM, TFB2M, TFPI, TICAM1, TMEM214, TOP1, TRMT2A, TSLIG2, TSLIG3A,
TSLIG3B, TSLIG3C, U2AF2, UBC, UBD, UBE2H, USP10, USP39, XRCC5, XRCC6, XRN2, YBX1, ZC3HAV1, ZFP91, ZNF787, ZSWIM8

Link: http://www.ncbi.nlm.nih.gov/gene/81844
